microRNA set: Highly expressed in Beta cell like derived
Species: Rattus norvegicus
Database: miEAA, Cellular miRNAome Highly expressed mature

microRNAs (11):
- rno-let-7c-5p
- rno-miR-125a-5p
- rno-miR-125b-5p
- rno-miR-200c-3p
- rno-miR-21-5p
- rno-miR-23a-3p
- rno-miR-24-3p
- rno-miR-27a-3p
- rno-miR-30b-5p
- rno-miR-375-3p
- rno-miR-7b
